Absent middle phalanx of 2nd finger
Homo sapiens, Human Phenotype Ontology gene annotations

Absence of the middle phalanx of the index (2nd) finger.

Identifier: HP:0009576
Synonyms: Absent middle bone of index finger; Absent middle phalanx of index finger; Aplasia of the middle phalanx of the 2nd finger
Parent terms: is a Aplasia of the 2nd finger; is a Aplasia/Hypoplasia of the middle phalanx of the 2nd finger; is a Aplasia of the middle phalanx of the hand

Genes with this phenotype in their diseases (3):
- FIG4 (FIG4 phosphoinositide 5-phosphatase): Yunis-Varon syndrome (OMIM:216340, 1/2)
- IFT140 (intraflagellar transport 140): short-rib thoracic dysplasia 9 with or without polydactyly (OMIM:266920, 1/1)
- NSDHL (NAD(P) dependent 3-beta-hydroxysteroid dehydrogenase NSDHL): CHILD syndrome (OMIM:308050, 1/1)
